Organism: Mus musculus
Source: Alliance of Genome Resources curated wild-type expression
Aspect: anatomical structure

Genes expressed here (1):
- Dpyd (dihydropyrimidine dehydrogenase): (TS23, RNA in situ) PMID:21267068

Structure: internal anal sphincter
Identifier: EMAPA:18266
Parent terms: is a anal sphincter
